Organism: Homo sapiens
Source: DIANA-TarBase v9

Targets supported by HITS-CLIP (597):
PRDM16, HSPA13, RANBP9, REPS1, FBXW11, NEDD4L, TRERF1, PTPRG, RNF145, EIF4G1, PDE12, RGL1, CPEB3, HNRNPD, DST, FARP1, SRSF10, XRN2, NPNT, UNC119B, UBA6, NUP205, FAM91A1, XPNPEP1, GLS,
AP1S2, UBE2D1, BICD2, WNK1, CHD2, PPFIA1, RAB21, RAC1, SYNCRIP, CNOT1, SRRT, NR3C1, SIKE1, KATNAL1, CREBBP, USP47, VBP1, TMEM14A, NUP98, TBC1D12, PTPRJ, LEO1, SMIM14, DMXL1, STON1-GTF2A1L,
UBR1, ATXN7, UPRT, EIF4EBP2, JAZF1, NFIA, RPS20, TDRD7, CYRIB, HCFC2, NRIP1, PAG1, EFNB2, CCNT1, PPP4R2, PPP1R12A, SSR3, FAM204A, FKBP1A, IBA57, ZYG11B, ZNF121, MGAT2, PCBP1, ENSG00000290318,
GLRX2, SMARCA2, REV3L, MRPS35, EIF5A2, MX2, SSH2, KMT2A, PHF3, EPC2, DENND4B, USP38, ITGA6, RNF166, PPM1F, PPP6R3, RSF1, KIF11, LRBA, CIT, CMIP, CORO1C, TMBIM4, GREB1L, ALCAM,
AGO2, OGA, DAP3, PPP2CA, EGR3, LYSMD3, PPM1E, PUM2, ATR, UNC5B, MPRIP, UBE2I, LBR, TSPAN13, LY75-CD302, BMI1, CNOT6, RRN3, DOCK7, TUT4, SRF, FHIP2A, MRTFB, CNOT11, PPP2R1B,
LY75, ARFRP1, ZDHHC18, SELENOT, PTBP3, SIK2, TASOR2, TAB3, BOD1L1, SEC31A, TBK1, CEP350, ORMDL3, GABPB1, FAM13B, DUSP3, TXLNA, HADHA, ENSG00000228144, THNSL1, LUC7L3, TTC3, FNIP2, CS, HP1BP3,
UBE2Z, SNX30, MRE11, DENND1B, SIN3B, PLXNA3, UGP2, DNAJC8, ZBTB16, ATP5MC3, DCTN5, JAK2, SETD2, KDM6B, ENSG00000249209, ATXN1, PITPNM3, TRMT112, SLC25A38, RHOA, PRELID3B, UIMC1, MYO1B, HS2ST1, UTP18,
CBX4, SNRNP27, ZFAND6, TRIO, NUMB, SAMD8, SLC40A1, DUSP7, PSIP1, C4orf46, HMGB3, TMEM39A, ATL2, FOXP1, FRK, GOLGA4, VPS13D, HMG20A, DCP2, GIT2, PAN2, ESPL1, USP42, AKAP11, SH3GLB1,
RALGPS2, TUBGCP6, ZDHHC17, C2CD5, ELK3, PBX3, SYNE3, FEM1C, IER5, ZC3H11A, FYTTD1, CHD9, SPDEF, KLHL15, ENTPD5, PRRC2B, TUBGCP3, USP6NL, ACTR2, FBLN1, KDM6A, MAL2, POLB, CDC42BPA, CALU,
ENOPH1, HIPK3, ERG, CRKL, ALG2, PLCG1, MIEF1, KDM4C, CHCHD3, NCOA3, IPO8, ALG8, SEC11A, COPB1, DPY19L1, NIPBL, XPR1, CCNE2, METAP2, LAMA2, ENSG00000273217, OLFM2, IRF6, USP25, TIAL1,
CYFIP1, PRKDC, PIP5K1A, MTF2, NBEAL1, XPO4, CDK17, HIC2, CLIP2, INPP5F, MORC3, MYCN, NEDD8, ATP6AP2, ATRX, RAP1B, ATP6V1G2-DDX39B, GATA3, PRMT3, OSBPL11, DERL1, HNRNPH1, SRBD1, MIER3, UBN2,
E2F3, UBE2V1, IGF1R, FUBP3, MBNL1, SUGT1, DENND6A, UBE2V2, KLHDC2, SWAP70, SMG8, MAP1B, TPCN1, PAK2, UTP25, AP3B1, URM1, ACACA, HS3ST1, TADA1, SYCP2, OGT, ENSG00000265303, COPS3, RTL8C,
DYNC1LI2, INTS13, AKAP9, TBC1D23, CXCL5, TIPRL, S100PBP, NIPAL3, UBXN7, KLF4, CLTC, SERF2, ATP5MC1, DDX20, FAT1, MAP3K1, MYH10, STRN, GPS1, KANK2, KDM3B, DARS2, PRR11, PTCH1, DPYD,
TBCEL, CEBPD, PPWD1, TEAD1, ITCH, CLASP2, HMGB1, GALC, BCAS3, EIF3A, CWF19L1, YIPF5, DEPDC1B, REV1, PRRG1, SERPINH1, AMFR, PTPN13, CTDSPL2, STX1A, SOS2, CPD, JADE1, ZFC3H1, TNKS2,
PSME4, SP4, PKIA, FIBP, ARHGAP12, TBC1D22B, TP73, TTLL7, USP7, DCUN1D3, FUBP1, LPAR1, SUPT20H, MAP3K2, USP15, RC3H2, RSPRY1, SDE2, ENPP4, SUCO, MAST4, ETS1, SLC25A37, PLK4, MIDEAS,
HNRNPK, KBTBD2, GMFB, DDX31, CPEB2, LMO7, EXOC5, COPA, NCOA7, EBAG9, ACOT7, ANGEL2, WEE1, USP32, RANBP2, ITM2B, CHKA, TOP2B, ATP11C, SLC17A5, IRF2BP2, TNPO3, PLCXD3, PDCD7, ASH1L,
POT1, STK17A, STARD13, RASA1, GATAD1, RALBP1, RNF44, MON2, ADAM10, VMP1, DOCK4, PTK2, PDS5B, PGRMC2, MTBP, RABGAP1, NCOR2, CGNL1, EIF5B, SAMD4A, ZSWIM4, PHLPP2, IL1RAPL1, MAPRE1, HPCAL1,
LATS2, YWHAE, USP24, B3GNT2, HECTD2, PIK3CB, NAA30, MTMR1, DR1, HIVEP3, KDM7A, NPM1, CRYBG1, ZBED4, PALM2AKAP2, JOSD1, ARIH1, MYRIP, MAPK1, DIXDC1, NUP188, SMCHD1, RABGGTB, MYBL1, CTNND2,
TMEM41B, CELF1, HSDL1, THBS1, HLTF, MAP4K3, NPEPPS, ANLN, USP14, PTPN14, ALDH6A1, SLC35F5, AQR, PAPOLA, CDC42SE1, FNBP4, XPOT, RAPGEF1, CCDC117, HERPUD2, RAD54L2, ARHGEF17, DNAJC13, TAF3, IKZF2,
GPATCH1, MSANTD2, ZBTB18, KLLN, CREM, ABL2, RAD21, PRPF38B, PSAP, POGZ, PIP4K2B, GALNT2, MED14, ATP5PO, SMAD5, INO80D, TBP, MTCL1, ME2, GLCCI1, KRR1, MATR3, MARF1, ZBTB8A, PAK6,
CEP97, VLDLR, NAA60, ARF6, ASXL1, AMBRA1, CYP26B1, AGPAT5, ECT2, CHMP5, AKAP8L, UBQLN1, COBL, NCBP3, BLTP3A, ANKRD17, FSTL1, TSR1, POLH, VEZF1, RANBP6, TRAPPC14, TRAPPC11, TNRC6B, FUS,
TRAPPC8, GNAI3, DNAJB14, USP5, RECK, ACBD5, EVI5, CDC25B, PCNX1, PEDS1-UBE2V1, XPO6, KMT2C, ENSG00000251184, MEX3D, PPP2R5E, HIPK1, EIF2AK1, TRIM2, TRIM33, EZH2, EIF4E2, VPS13A, XBP1, LRPPRC, MCFD2,
USP10, BRWD1, TAOK3, ENSG00000258790, PM20D2, TLN2, LAMTOR3, NFYA, ANP32B, DDX39B, ZRANB2, ENSG00000289720, HACL1, TCTN2, NET1, NCOA2, QSER1, SNX2, MEMO1, YPEL5, ANTXR1, HDAC1, LFNG, PDCD4, NME1,
ZNF654, STON1, STX2, DHX29, ABHD16A, PCM1, LIN7B, SPTSSA, SEC24B, CDK16, AGO4, SLC30A9, LRRC8D, ACSL3, GNB4, FNIP1, MEIS1, AFF4, ANAPC7, TOMM70, PRKAR2A, GIGYF2

Targets supported by HITS-CLIP, Luciferase Reporter Assay (3):
KLHL20 MYB ERBIN

Targets supported by HITS-CLIP, Luciferase Reporter Assay, Microarrays, PAR-CLIP (1):
- TIMP2 (TIMP metallopeptidase inhibitor 2)

Targets supported by HITS-CLIP, Luciferase Reporter Assay, PAR-CLIP (1):
BAP1

Targets supported by HITS-CLIP, Microarrays (23):
MARVELD2, NR5A2, IPO7, TSC22D2, MAP3K6, PIGV, FBXO42, REEP1, PEAK1, TAF5, KRT80, SFXN1, PRORP, EGR1, ST3GAL2, PMAIP1, PRKACB, SLC19A2, ZNF697, CAPRIN2, CCDC85C, SNAPC1, BMPR2

Targets supported by HITS-CLIP, Microarrays, PAR-CLIP (7):
- SESN1 (sestrin 1)
- OSTM1 (osteoclastogenesis associated transmembrane protein 1)
- PPP1R18 (protein phosphatase 1 regulatory subunit 18)
- RAP2C (RAP2C, member of RAS oncogene family)
- HMBOX1 (homeobox containing 1)
- CFL2 (cofilin 2)
- RASA2 (RAS p21 protein activator 2)

Targets supported by HITS-CLIP, Microarrays, qCLASH (3):
- SCD (stearoyl-CoA desaturase)
- JAG1 (jagged canonical Notch ligand 1)
- IRF2BPL (interferon regulatory factor 2 binding protein like)

Targets supported by HITS-CLIP, PAR-CLIP (115):
ABCD3 ABHD17B AMOTL2 ANKRD52 ANP32E APC ARFGEF3 ARHGAP5 ARID1A ATP5MK BAG5 BCL9L BIRC6 BLTP3B BRD3 CAPN7 CBX5 CDK13 CDK2 CERS2 CHD1 CITED2 COPS8 CPEB4 CRTAP
CSDE1 CSNK1G3 CTNNAL1 DLC1 DSP DUSP1 EEA1 EIF3I ERC1 FBXW7 FHL1 FLNB FNDC3B FOXJ3 G3BP1 GIGYF1 GPATCH8 HAPSTR1 HECTD1 HIPK2 HNRNPM IARS1 IL6ST IPO5 IREB2
KLF6 KRI1 LCOR MCM3 MTDH MTHFD2 MUL1 NAP1L1 NBR1 NIN NMT1 NRBP1 NUP155 OXR1 PABPC4 PHC3 PIM2 PLSCR4 PPHLN1 PPP1R10 PUM1 QKI RAB7A RBM12B RTF1
SEC23A SERINC3 SESN3 SF3B1 SLC30A7 SLC38A2 SLC4A7 SLK SMARCC2 SMARCD1 SMC1A SOWAHC SPEN SPIN1 STK3 STK38 SYNJ1 TBL1XR1 TCERG1 TENT4B TMED9 TMEM245 TOB1 TOP1 TRRAP
TSN TUBB UBE2W USF3 USP9X WAPL WNK2 YWHAB ZBED6 ZBTB34 ZC3H4 ZFTA ZNF281 ZNF292 ZSWIM6

Targets supported by HITS-CLIP, PAR-CLIP, qCLASH (11):
EHD1 ATP1B1 JUN MARCKS MMD YAP1 DCBLD2 SYDE1 RPS6KB1 ADK PKD1

Targets supported by HITS-CLIP, qCLASH (15):
CNEP1R1 EPG5 GARS1 KIF13A LMAN1 MARCHF6 PIP4K2A PTPN11 RNF139 SMU1 SRP72 SRSF1 TMEM33 TMEM43 YWHAG

Targets supported by Luciferase Reporter Assay (5):
- HOXB5 (homeobox B5)
- PTEN (phosphatase and tensin homolog)
- PTPRD (protein tyrosine phosphatase receptor type D)
- RASSF8 (Ras association domain family member 8)
- TCF7L1 (transcription factor 7 like 1)

Targets supported by Luciferase Reporter Assay, Microarrays, PAR-CLIP, Western Blot (1):
- XIAP (X-linked inhibitor of apoptosis)

Targets supported by Luciferase Reporter Assay, Western Blot, qPCR (2):
SP1, BCL2

Targets supported by Microarrays (564):
ABCG2, ABHD2, ACAT2, ACE2, ACOT1, ACOT13, ACOT2, ACOT4, ACP6, ACSF2, ACSL1, ADAMTS1, ADGRG5, ADTRP, AFP, AGR2, AGR3, AHNAK2, AK4, AKR1B10, AKR1C2, ALDH1A3, ALDH3B1, ALDOC, ALKBH1,
ALOX5AP, ANG, ANGEL1, ANKDD1A, ANO1, ANXA1, ANXA3, AP5M1, APOOL, ARF3, ARHGAP19, ARHGEF6, ARID3A, ARL14, ARMCX6, ARRDC4, ART1, ASB13, ASB9, ATG4C, ATP5MJ, AVL9, B3GLCT, B3GNT5, BCHE,
BCL2A1, BCO1, BHLHE40, BIRC3, C15orf40, C19orf33, C1orf56, C3, C3orf70, C4BPB, C6orf58, C8orf48, CAMK2B, CARD6, CAV1, CAV2, CAVIN1, CAVIN3, CBLB, CBX6, CCBE1, CCDC15, CCDC50, CCDC80, CCDC88C,
CCL20, CCN2, CCNB1IP1, CCNG2, CCNK, CD44, CDC25A, CDKN2B, CEACAM5, CEACAM6, CENPI, CENPO, CEP57, CHD1L, CHP2, CHRDL1, CHST11, CHST4, CIB2, CKB, CLCC1, CLCF1, CLCN6, CLDN14, CLEC2B,
CLGN, CNIH1, CNTNAP1, COL17A1, COL28A1, COL5A1, COLEC10, COLEC12, CPNE2, CRIP1, CTHRC1, CTSV, CXCL1, CXCL3, CXCL8, CXCR2, CYP1B1, CYP2C18, CYP2S1, CYP51A1, CYSRT1, DAXX, DDN, DDX24, DENND5A,
DHRS9, DLST, DNAAF11, DNAL1, DNER, DPH3, DPP4, DSE, DSG3, DZIP1, EAPP, ECI2, ECM1, EFCAB11, EGFR, EIF2AK3, EMP1, ENC1, ENDOU, EOGT, EPHA2, EPHB1, EPSTI1, ERC2, ERO1A,
ESM1, EXD2, F5, FA2H, FADS1, FAM114A2, FAM135A, FAM3D, FAM81A, FAP, FCGRT, FCRLB, FERRY3, FEZ2, FGFBP1, FKBP1B, FKBP3, FMO5, FOSB, FOXD2, FOXM1, FOXN3, FOXQ1, FRRS1, FSCN1,
FUOM, FUT4, FZD6, GAB2, GADD45B, GALM, GALNT5, GARRE1, GAS2L3, GBGT1, GCH1, GEM, GID4, GJB4, GLS2, GMPR2, GNE, GON7, GPA33, GPAT3, GPHN, GPHRB, GPRC5A, GPX8, GRIP1,
GSDMB, GSKIP, GSN, GTF2E1, GTF3C6, GUCA2A, H2AC6, H2BC11, H4C8, HAUS4, HBEGF, HDAC9, HERC6, HHLA2, HLA-C, HLCS, HMOX1, HOXA5, HOXC13, HOXD10, HOXD11, HPDL, HPGD, HPSE, HSD11B1,
HSD17B2, IFI27, IFI6, IGF2BP3, IGLON5, IL1B, IL27RA, IL6, INCENP, INPP4B, INSC, IQCK, ISCA2, ITGA2, ITPK1, KCNK10, KCTD4, KCTD6, KDELR2, KHDRBS3, KIF7, KLF10, KLF2, KLK6, KRT17,
KRT20, KRT24, KRTAP4-9, L3HYPDH, LAMA3, LAMB3, LAMC2, LAPTM4B, LARGE1, LBH, LCN15, LGALS8, LGR4, LHFPL6, LINC03040, LIPT2, LMNB1, LMTK1, LRP11, LRRC49, LRRC59, LY96, LYG1, LYPD5, LYSET,
LYZ, LZIC, MAMDC2, MAPK1IP1L, MAPRE3, MARCHF3, MATN3, MB21D2, MDN1, ME1, MEST, MEX3B, MFGE8, MGAT4A, MGST1, MLLT11, MME, MMP1, MMP28, MMP7, MOB3A, MPDZ, MPI, MPP4, MRAP2,
MRPL48, MSLN, MSX2, MTHFD1, MUC15, MUC17, MX1, MXRA5, MYEOV, MYO19, MYORG, MYPN, NABP2, NAGS, NANP, NBPF10, NCR3LG1, NDC1, NDRG1, NDST1, NFKBIE, NGDN, NIPAL2, NMB, NMNAT2,
NOP9, NOX1, NPSR1, NRM, NSUN4, OAS3, ODC1, OLFM4, ONECUT2, OPN3, OR56B1, ORC1, OVOL1, OXA1L, OXTR, P2RY2, P2RY6, P4HA1, PALLD, PANK1, PARP16, PARP2, PARP8, PAX8, PCK2,
PCOLCE2, PCSK5, PCSK6, PELI2, PGAP4, PHACTR3, PHF10, PI3, PI4K2A, PIAS2, PID1, PIGZ, PIK3AP1, PIP4P1, PITPNC1, PKN3, PLAAT3, PLAC8, PLAU, PLAUR, PLCD3, PLD1, PLEKHG6, PLEKHH1, PLEKHS1,
PLOD2, PLP1, PMEPA1, PNMA1, POGLUT3, POLE2, POTEG, PPARD, PPP2R3C, PPP3CA-DT, PRAF2, PRG4, PROC, PRODH, PRSS23, PSG1, PSMA6, PSMC1, PSME1, PTK2B, PTP4A1, PTPRO, RAB11FIP2, RAB15, RAB29,
RAB32, RAB3IL1, RABL2A, RAP1A, RAPH1, RBPJ, RDH11, REG4, RELL1, RELN, RHOBTB1, RHOD, RIPPLY3, RIT1, RNF125, RNF157, RNF2, RNF208, RPL36AL, RRM2B, RTN4R, RUNX1, S100A11, S100A2, S100A3,
SAMD15, SAMD3, SAMD9, SAV1, SCFD2, SCG2, SCG5, SDR16C5, SEC24D, SELENOP, SEMG1, SERPINB2, SERPINB5, SERPINE2, SERPINI1, SETD3, SETD5, SFTA2, SH3BGRL, SLC11A2, SLC16A2, SLC16A6, SLC16A9, SLC22A5, SLC24A1,
SLC26A2, SLC27A2, SLC2A1, SLC30A1, SLC30A10, SLC31A1, SLC35D3, SLC35G1, SLC36A1, SLC38A5, SLC38A6, SLC41A2, SLC43A1, SLC4A11, SLC50A1, SLC6A8, SLC6A9, SLC7A7, SLFN12, SLPI, SMIM12, SNCAIP, SOSTDC1, SOX2, SPOCD1,
SPTLC2, SPX, SRGAP1, SSUH2, ST6GALNAC2, STAU2, STEAP1, STOX1, STRADB, STRN4, SULT2A1, SULT2B1, SUN3, SUSD5, SYT13, TAOK2, TBC1D8, TESC, TFCP2L1, TFF1, TGFB1I1, TGFBI, TH, THAP6, TIMM9,
TINAGL1, TINF2, TLCD1, TLE6, TM4SF1, TM9SF1, TMEM129, TMEM158, TMEM170B, TMEM171, TMEM191B, TMEM200A, TMEM38B, TNFAIP8, TNFRSF11A, TNIP3, TOMM40L, TOX4, TRAIP, TRIM16, TRIM6, TRIML1, TRNT1, TSC22D3, TSPYL4,
TUBA3D, TUBB2A, TUBB3, TYRO3, UBASH3B, UBR7, UBXN8, UGT1A10, UGT1A6, UPP1, URB1, UTY, VGLL3, VNN1, WDR44, WNT10A, WNT5B, XKR6, XKR8, XYLB, ZBTB42, ZBTB7A, ZC3H10, ZDHHC3, ZFPM2,
ZNF185, ZNF227, ZNF266, ZNF300, ZNF410, ZNF420, ZNF548, ZNF559, ZNF564, ZNF573, ZNF77, ZNF850, ZSCAN18, ZSCAN31

Targets supported by Microarrays, PAR-CLIP (16):
LDHA, ITPRID2, PDIK1L, ADCY9, ARL5B, SCUBE3, KLHL21, TFPI, POGLUT2, SFN, FOXF1, CDKN1A, ZFX, MAPK7, SLC16A3, LHFPL2

Targets supported by Microarrays, PAR-CLIP, qCLASH (1):
- SHCBP1 (SHC binding and spindle associated 1)

Targets supported by Microarrays, Western Blot (1):
- MGMT (O-6-methylguanine-DNA methyltransferase)

Targets supported by Microarrays, qCLASH (4):
ATMIN, CCDC9B, DTX3L, RBMS1

Targets supported by PAR-CLIP (373):
HSP90AA1, SC5D, MFN2, DNAJB9, UGCG, MRPL44, UTP23, FOS, ZEB1, ATF3, ITGAE, MBD5, EML4, KBTBD6, B4GALNT1, TNFRSF1A, APLP2, SOS1, UVSSA, WDR45B, TOB2, ANKRD40, COX7C, KIRREL1, PLPP3,
CELSR2, CDR2, BCL2L11, KLHL8, PSMB2, LARP4, EIF4A3, TWF1, GOLGA3, UBE2G2, AP1M1, VTI1B, GOSR2, NBPF12, CDV3, SPRING1, ZFPM1, SLC16A1, TP53INP1, GNG12, SPTBN1, MYH14, ASB1, KLHL28, PRPF8,
ARPIN, USP31, OPA3, WBP1, SLC25A5, PMP22, CHST3, PPP1R15B, SLC20A2, PA2G4, SMC4, MORC4, ARCN1, SMCR8, KCP, MAP7D1, YEATS4, ACVR2A, FBXO46, GATAD2A, RPRD2, IPMK, FAT2, CCSAP, SLC25A36,
SACK1H, GSE1, DHX37, DCAF7, DDX47, EXOSC9, PTPRU, ZC3H13, PTGFRN, SNRNP200, STC2, RNFT2, CDT1, PHF12, CYTH3, SELENON, TTPA, CLIP4, PPP2R2A, RNF34, HNRNPH3, MEF2D, EPHB4, FERMT2, MTHFR,
WDR82, ZBTB38, NUP210, ICAM1, SLC4A2, MXI1, OSBP, SYT7, SF3B5, AGAP2, DYRK2, SLC39A1, PSMD2, MT-ND1, B4GALT1, FASTKD4, C5orf24, MSL2, SPIRE1, ECH1, ZNF518A, OSBPL2, NFATC2, BTN2A1, EI24,
SF1, TSLIG3C, FAR1, PRPF4, SLC39A9, P3H4, JCAD, ZNF200, CHSY1, ANKRD50, CBX1, FAM168B, VAPA, MYO18A, PEX1, ADCY3, PDAP1, PKP3, SENP5, SLC25A3, SOCS6, NEDD4, MSN, ZNF503, CALM3,
NPLOC4, WBP2, ZNF516, NOL6, CUX1, PCBP2, WBP1L, TRPS1, TJAP1, ITPRIPL1, G3BP2, LRRC58, PPP1R16A, OSMR, MGAT1, RABL3, SEC62, NFATC3, P4HA2, CDCA2, FDXR, COX11, CLK4, HUWE1, POLR3D,
MED6, MYOF, GPR83, GNA13, TMX2, TIMM17A, DNAJC9, DONSON, RNF38, KLF5, TMEM229B, EIF3C, MMP24, ACOX1, CEMIP2, TULP4, ALMS1, DPYSL2, CCT4, CENPB, MDM2, TMEFF2, UBC, MFAP1, ZNF451,
MDM4, FIP1L1, CNOT9, HYCC2, LASP1, TMEM68, MYO1C, MAN1A1, B4GAT1, RBFOX2, BFAR, MXD4, ARHGEF7, FLNA, PLK2, CTNND1, PEPD, UBA52, UBE2D3, TRIM59, EMC10, AKAP12, MT-CO1, RLIG1, KHSRP,
KMT2B, YTHDF3, SQSTM1, PPP1R9B, ROCK1, EXOC6B, TET1, TNRC6A, PRRC2A, MYO9B, ELL2, DMWD, CDKN2AIP, DKK1, UBE2K, MLEC, CTSL, ACTR8, RASAL2, LMNB2, SOCS5, TGFBR2, CLASP1, TAP2, NONO,
ELK4, SOX4, CALM2, TFG, RPS6, PFKFB3, TRIM71, GMEB1, KMT2D, PPM1G, DPP8, AK2, MED13L, BNIP2, PXN, POLR2D, RCAN1, SPATS2L, YLPM1, HSPA5, RNF213, PANK3, TBL1X, MRFAP1, FBXL3,
RAP2B, CYTH1, LRRC3, SYPL1, RNF122, MARS1, UBFD1, PHGDH, KLF12, UBE2L3, MSL1, BAZ1B, ARHGEF1, ITGA3, TOPBP1, UBAP2L, IER5L, CREBRF, TSC22D1, EP400, SEL1L3, CHMP4B, GRB2, MXD1, SLC25A23,
PDE3A, DYNC1H1, CREBZF, DIAPH1, MTAP, F11R, TGFBR3, NFE2L2, VPS35, ATP5F1A, HSPA8, TTLL4, MOB1B, OSER1, ERMP1, LRP6, YTHDF1, MOB4, CRYBG3, ZBTB35, NFAT5, SSR1, SUPT5H, HIF1AN, SACK1B,
ELOC, BTBD2, DYNLL2, APOBEC3F, RPL28, TMEM164, YARS2, CACUL1, TSC1, NRDE2, ZNF585A, HNRNPH2, UPF1, PON2, TUBA1C, RRAGD, GNAI2, BRD4, PSMD13, SRRD, ACIN1, HDGF, KHDC4, RGP1, DAB2IP,
MICAL1, UBE2R2, THRAP3, NAXE, TMEM259, TRIM8, MKLN1, PWWP2A, ABHD4, PPP2R5C, ANKLE2, HMGA2, AP3S1, DDOST, ZNF518B, ATXN7-1, CDC42BPG, TSC22D4, MOGS, LOC128125822, COP1, SLC39A7, ATP2A2

Targets supported by PAR-CLIP, qCLASH (8):
- FN1 (fibronectin 1)
- EREG (epiregulin)
- RBSN (rabenosyn, RAB effector)
- EIF4A2 (eukaryotic translation initiation factor 4A2)
- POLQ (DNA polymerase theta)
- MT-ATP6 (mitochondrially encoded ATP synthase 6)
- NECTIN4 (nectin cell adhesion molecule 4)
- STK4 (serine/threonine kinase 4)

Targets supported by qCLASH (43):
- ACBD3 (acyl-CoA binding domain containing 3)
- TOP2A (DNA topoisomerase II alpha)
- SNRPD1 (small nuclear ribonucleoprotein D1 polypeptide)
- PAPOLG (poly(A) polymerase gamma)
- GOLIM4 (golgi integral membrane protein 4)
- B4GALT6 (beta-1,4-galactosyltransferase 6)
- TPP2 (tripeptidyl peptidase 2)
- TRIM28 (tripartite motif containing 28)
- SPRED1 (sprouty related EVH1 domain containing 1)
- TOMM20 (translocase of outer mitochondrial membrane 20)
- SSH1 (slingshot protein phosphatase 1)
- TES (testin LIM domain protein)
- TRIB1 (tribbles pseudokinase 1)
- EIF4G2 (eukaryotic translation initiation factor 4 gamma 2)
- EIF4B (eukaryotic translation initiation factor 4B)
- MT-CO3 (mitochondrially encoded cytochrome c oxidase III)
- C2orf72 (chromosome 2 open reading frame 72)
- RGPD5 (RANBP2 like and GRIP domain containing 5)
- PGAM4 (phosphoglycerate mutase family member 4)
- YBX1 (Y-box binding protein 1)
- CKAP2L (cytoskeleton associated protein 2L)
- TRIM44 (TRIM family member 44)
- CAND1 (cullin associated and neddylation dissociated 1)
- AREG (amphiregulin)
- RIC1 (RIC1 partner of RAB6A GEF complex)
- NADSYN1 (NAD synthetase 1)
- KDSR (3-ketodihydrosphingosine reductase)
- HCCS (holocytochrome c synthase)
- GOT1 (glutamic-oxaloacetic transaminase 1)
- NOVA1 (NOVA alternative splicing regulator 1)
- ACTR6 (actin related protein 6)
- AP5S1 (adaptor related protein complex 5 subunit sigma 1)
- MT-ND5 (mitochondrially encoded NADH dehydrogenase 5)
- TGFBR1 (transforming growth factor beta receptor 1)
- PRKX (protein kinase cAMP-dependent X-linked catalytic subunit)
- TET3 (tet methylcytosine dioxygenase 3)
- RNF43 (ring finger protein 43)
- BAG6 (BAG cochaperone 6)
- CLIC5 (CLIC family member 5)
- SLIT2 (slit guidance ligand 2)
- MT-ATP8 (mitochondrially encoded ATP synthase 8)
- BUB3 (BUB3 mitotic checkpoint protein)
- PABPC1 (poly(A) binding protein cytoplasmic 1)

microRNA: hsa-miR-429
